# axonogenesis involved in innervation

Organism: Xenopus tropicalis
Source: Gene Ontology annotations
Aspect: biological process
Evidence codes: IBA biological aspect of ancestor

The neurite development process that generates a long process of a neuron, as it invades a target tissue.

Genes annotated directly (1):
- nptx1 (neuronal pentraxin 1): involved in, IBA

Identifier: GO:0060385
Parent terms: is a axonogenesis; part of innervation
